Immune cell, Blood vessel
Mus musculus, CellMarker 2.0

Cell Ontology: CL:0000738
Papers: Single-cell RNA sequencing reveals cell type- and artery type-specific vascular remodelling in male spontaneously hypertensive rats. Cardiovascular research 2020 (PMID 32589721) | B-cells are abnormal in psychosocial stress and regulate meningeal myeloid cell activation. Brain, behavior, and immunity 2021 (PMID 34371135)
Tissue: Blood vessel
Condition: normal

Marker genes (1):
- Ptprc (protein tyrosine phosphatase receptor type C): experiment (PMID 34371135)
